# Lingual thyroid

Organism: Homo sapiens
Source: Human Phenotype Ontology gene annotations

An aberrant thyroid gland or Ectopic thyroid located at the base of the tongue, just posterior to the foramen cecum as a result of a failure of the thyroid to descend.

Genes with this phenotype in their diseases (2):
- NKX2-5 (NK2 homeobox 5): Thyroid ectopia (ORPHA:95712, very frequent)
- PAX8 (paired box 8): Thyroid ectopia (ORPHA:95712, very frequent)

Identifier: HP:0100029
Parent terms: is a Ectopic thyroid
